Cdc73/Paf1 complex
Xenopus laevis, Gene Ontology annotations

A multiprotein complex that associates with RNA polymerase II and general RNA polymerase II transcription factor complexes and may be involved in both transcriptional initiation and elongation. In Saccharomyces the complex contains Paf1p, Cdc73p, Ctr9p, Rtf1p, and Leo1p.

Identifier: GO:0016593
Synonyms: Paf1 complex; Paf1p complex
Parent terms: is a transcription elongation factor complex; part of RNA polymerase II, holoenzyme
Aspect: cellular component
Evidence codes: IEA electronic annotation; ISS sequence or structural similarity

Genes annotated directly (4):
- paf1.L (PAF1 homolog, Paf1/RNA polymerase II complex component L homeolog): part of, IEA; ISS
- skic8.L (SKI8 subunit of superkiller complex L homeolog): part of, ISS; IEA
- ctr9.S (CTR9 homolog, Paf1/RNA polymerase II complex component S homeolog): part of, ISS
- leo1.S (LEO1 homolog, Paf1/RNA polymerase II complex component S homeolog): part of, IEA; ISS

Genes annotated directly: part of, IEA (5):
- cdc73.L (cell division cycle 73 L homeolog)
- cdc73.S (cell division cycle 73 S homeolog)
- leo1.L (LEO1 homolog, Paf1/RNA polymerase II complex component L homeolog)
- rtf1.L (RTF1 homolog, Paf1/RNA polymerase II complex component L homeolog)
- skic8.S (SKI8 subunit of superkiller complex S homeolog)
